Curated Gene Ontology annotations of one organism
Evidence codes: ISS sequence or structural similarity

absorption of visible light (biological process, GO:0016038)
- SWS1 (G-protein coupled receptors family 1 profile domain-containing protein): involved in, ISS
- SWS2 (G-protein coupled receptors family 1 profile domain-containing protein): involved in, ISS

Organism: Setophaga magnolia
